# PD179888

Organism: Homo sapiens
Source: Probes & Drugs

Targets (7):
- HTR1A (5-hydroxytryptamine receptor 1A): biochemical pActivity 5.54
- HTR1B (5-hydroxytryptamine receptor 1B): biochemical pActivity 5.54
- HTR1D (5-hydroxytryptamine receptor 1D): biochemical pActivity 5.54
- HTR1F (5-hydroxytryptamine receptor 1F): biochemical pActivity 5.54
- HTR2A (5-hydroxytryptamine receptor 2A): biochemical pActivity 5.7
- HTR2B (5-hydroxytryptamine receptor 2B): biochemical pActivity 5.7
- HTR2C (5-hydroxytryptamine receptor 2C): biochemical pActivity 7.0
